Organism: Homo sapiens
Source: miEAA, NPInter mature

microRNAs (1):
hsa-miR-130b-3p

microRNA set: MYBPC1
